Organism: Homo sapiens
Source: Probes & Drugs

Targets (83):
- AHSG (alpha 2-HS glycoprotein): chelating agent
- APOA1 (apolipoprotein A1): inducer
- APOBEC1 (apolipoprotein B mRNA editing enzyme catalytic subunit 1): cofactor, chelating agent
- APOBR (apolipoprotein B receptor): inducer
- APOE (apolipoprotein E): antagonist
- APOL1 (apolipoprotein L1): inhibitor
- AR (androgen receptor): biochemical pActivity 5.28
- ASPA (aspartoacylase): cofactor
- BDKRB1 (bradykinin receptor B1): agonist
- BRCC3 (BRCA1/BRCA2-containing complex subunit 3): cofactor
- C1QB (complement C1q B chain): modulator
- C1QC (complement C1q C chain): modulator
- C1R (complement C1r): modulator
- C1S (complement C1s): modulator
- C3 (complement C3): inhibitor
- C4B (complement C4B (Chido/Rodgers blood group)): modulator
- C4BPA (complement component 4 binding protein alpha): modulator
- C4BPB (complement component 4 binding protein beta): modulator
- CA2 (carbonic anhydrase 2): cellular pActivity 5.94
- CCS (copper chaperone for superoxide dismutase): cofactor
- CLU (clusterin): inducer
- CPN1 (carboxypeptidase N subunit 1): cofactor
- CPN2 (carboxypeptidase N subunit 2): cofactor
- EEF1A1 (eukaryotic translation elongation factor 1 alpha 1): binding agent
- EGFR (epidermal growth factor receptor): cellular pActivity 5.66
- ENO1 (enolase 1): binding agent
- ESR1 (estrogen receptor 1): binding agent
- F11 (coagulation factor XI): activator
- FGA (fibrinogen alpha chain): binding agent
- FN1 (fibronectin 1): modulator
- FYN (FYN proto-oncogene, Src family tyrosine kinase): cellular pActivity 5.73
- GAPDHS (glyceraldehyde-3-phosphate dehydrogenase, spermatogenic): binding agent
- GLRA1 (glycine receptor alpha 1): inhibitor
- GPR39 (G protein-coupled receptor 39): cellular pActivity 5.39
- HBA1 (hemoglobin subunit alpha 1): inducer
- HBB (hemoglobin subunit beta): inducer
- HDAC1 (histone deacetylase 1): cofactor
- HDAC4 (histone deacetylase 4): cofactor
- HDAC8 (histone deacetylase 8): cofactor
- HP (haptoglobin): binding agent
- HRG (histidine rich glycoprotein): cofactor
- IGFALS (insulin like growth factor binding protein acid labile subunit): inducer
- IL3 (interleukin 3): binding agent
- ITIH1 (inter-alpha-trypsin inhibitor heavy chain 1): binding agent
- ITIH2 (inter-alpha-trypsin inhibitor heavy chain 2): binding agent
- ITIH3 (inter-alpha-trypsin inhibitor heavy chain 3): binding agent
- ITIH4 (inter-alpha-trypsin inhibitor heavy chain 4): binding agent
- KLKB1 (kallikrein B1): inhibitor
- KNG1 (kininogen 1): cofactor
- MDM2 (MDM2 proto-oncogene): binding agent
- MMP9 (matrix metallopeptidase 9): binding agent
- MPG (N-methylpurine DNA glycosylase): cofactor
- MT1A (metallothionein 1A): binding agent
- MT2A (metallothionein 2A): cofactor
- MT3 (metallothionein 3): cofactor
- NME1 (NME/NM23 nucleoside diphosphate kinase 1): inhibitor
- ORM2 (orosomucoid 2): binding agent
- P4HB (prolyl 4-hydroxylase subunit beta): binding agent
- PDIA3 (protein disulfide isomerase family A member 3): binding agent
- PGLYRP2 (peptidoglycan recognition protein 2): binding agent
- PON1 (paraoxonase 1): inducer
- PPP3CA (protein phosphatase 3 catalytic subunit alpha): biochemical pActivity 5.96
- PRDX1 (peroxiredoxin 1): binding agent
- PSPH (phosphoserine phosphatase): binding agent
- PZP (PZP alpha-2-macroglobulin like): binding agent
- S100A2 (S100 calcium binding protein A2): inactivator
- S100A7 (S100 calcium binding protein A7): binding agent
- SELENOP (selenoprotein P): binding agent
- SEMG1 (semenogelin 1): cofactor
- SEMG2 (semenogelin 2): cofactor
- SERPINA3 (serpin family A member 3): binding agent
- SERPINA6 (serpin family A member 6): modulator
- SERPIND1 (serpin family D member 1): agonist
- SHBG (sex hormone binding globulin): modulator
- SIVA1 (SIVA1 apoptosis inducing factor): binding agent
- SLC6A2 (solute carrier family 6 member 2): cellular pActivity 5.16
- SOD1 (superoxide dismutase 1): cofactor
- TPI1 (triosephosphate isomerase 1): binding agent
- TTR (transthyretin): inducer
- TUFM (Tu translation elongation factor, mitochondrial): cofactor
- UBE2T (ubiquitin conjugating enzyme E2 T): biochemical pActivity 4.8
- UTRN (utrophin): cofactor
- VTN (vitronectin): inducer

Compound: ZINC CHLORIDE
